Premature Hair Loss MP:0005114
Mus musculus, Enrichr library MGI Mammalian Phenotype Level 4 2024

Set type: genes associated with a phenotype
Resource: http://www.informatics.jax.org/

Genes (15):
Msx2, Ndufs4, Crh, Polg, Zdhhc21, Lyst, Sfn, Efemp1, Irf2, Klhl24, Cdk5rap2, Zmpste24, Dsg3, Sharpin, Coq9
